craniotubular dysplasia, Ikegawa type
Homo sapiens, GenCC gene-disease validity submissions

Identifier: MONDO:0859226

Genes (1):
- TMEM53 (transmembrane protein 53): strong (autosomal recessive, Labcorp Genetics (formerly Invitae)) PMID:33824347; supportive (autosomal recessive, Orphanet) PMID:33824347 PMID:41408477
